# Entamoeba Histolytica Infection

Organism: Homo sapiens
Source: Harmonizome dataset DisGeNET Gene-Disease Associations
Set type: disease
Association: gene-disease associations curated from genetic association studies
Measurement: genetic association by data aggregation from genome-wide association and other genetic association studies

Genes (8):
IFNG, IL10, IL1B, IL2, IL4, IL5, IL6, LEPR

Link: https://www.disgenet.org/browser/0/1/0/C4316791
